# corpus callosum agenesis-abnormal genitalia syndrome

Organism: Saccharomyces cerevisiae S288C
Source: Alliance of Genome Resources disease annotations
Evidence codes: IEA electronic annotation

A syndrome characterized by agenesis of the corpus callosum, severe intellectual disability, seizures, and spasticity with males showing a severe phenotype and females showing a mild or non-affected phenotype that has material basis in mutation in ARX on chromosome Xp21.3.

Associated genes (1):
- YHP1 (Yhp1p): implicated via orthology, IEA based on ARX (Hsa)

Identifier: DOID:0112151
Synonyms: ACC-abnormal genitalia syndrome; ACC with abnormal genitalia; agenesis of corpus callosum with abnormal genitalia; corpus callosum agenesis with abnormal genitalia; microcephaly-corpus callosum agenesis-abnormal genitalia syndrome; Proud-Levine-Carpenter syndrome
Parent terms: is a X-linked monogenic disease; is a intellectual disability; is a syndrome; is a Urogenital Abnormalities; is a Agenesis of Corpus Callosum
